# PBX2 (PBX homeobox 2)

Organism: Homo sapiens
Source: ChIP-Atlas target genes
Method: ChIP-seq peaks within 1 kb of the transcription start site, averaged over public experiments; at most 1,000 genes are listed

Genes ranked by mean peak score (1000):
FLAD1, LRCH4, FBXO24, SPATC1L, MAF1, SP2, ZSWIM3, ACOT8, YJU2, AK2, TMEM160, ZNF687, NLK, HBP1, RBM27, ZSWIM4, HIBADH, CENPA, ZNF564, ERCC2, ATP5F1B, RAB5B, DNM2, KAT6B, RFX1,
GATAD2A, MEAK7, EVI5L, CYTH2, NFATC2IP, KDM4B, AKTIP, DEPP1, SLC25A25, NAIF1, DCAF7, EIF4A1, PABPN1, TCF3, TOM1L2, DRC3, ABHD2, PODNL1, DCAF15, PWWP2A, SP1, NUMB, TUBB4B, CHD6, FANCF,
FRYL, TOP2A, RAB11B, RPUSD3, PEF1, KHSRP, TBC1D10B, MYL11, HNRNPC, CIC, UGP2, XPO1, STPG1, NIPAL3, JUP, ACTR1A, XAB2, CREB3L2, ZSWIM1, ERI3, TCERG1, H2AZ2, STIP1, GPR108, BPGM,
EHBP1, LMTK2, AFG2B, GATM, MRPL37, CYB5R5, ENSA, SP3, MLH1, EPM2AIP1, CCDC61, HDGFL2, GTPBP1, G3BP1, STT3A, ZRANB3, R3HDM1, ANKHD1-EIF4EBP3, ANKHD1, ALKBH5, KANSL1, ALKBH7, MRTFA, RAB5C, RAB3A,
KCTD9, CDCA2, PDP2, ZC3H6, CHD8, UBP1, PCNX3, MTOR, ENO1, ERAP1, TMEM53, ARMH1, KMT5C, CREB3L3, SLC25A42, SEPHS2, GATAD2B, FBH1, ANKRD16, TP53BP1, TTBK2, RAB40C, PCF11, MSANTD4, IP6K1,
EIF2AK3, ATG9A, ANKZF1, NR2C2, ELMO2, TDRKH, RPN2, MROH8, TSACC, CCT3, PRRC2B, NFE2L1, RNF5, AGPAT1, NCOA2, PPIA, SPC24, TMEM60, PHTF2, ZNF774, SFXN5, CREBRF, POLR3A, HLTF, OSBP,
TOP2B, DDX19B, AARS1, PKNOX1, HNRNPR, SFPQ, TMEM218, RPLP0, NF2, ZNF654, CGGBP1, ZSCAN32, ZNF174, KIF1B, HACL1, BTD, RPS11, CDR2, DNAJB5, HNRNPL, ITFG2, ZNF669, ZNF281, AMD1, ARL4A,
CCDC137, ABCA7, MAP3K3, TOMM40L, PDXP, ZNF691, GTPBP6, MACO1, PGAP2, BBX, ITSN1, CRYZL1, YBX1, MPZL1, OSBPL2, ACAP2, SHKBP1, CEP131, JARID2, STX5, PRC1, TANGO2, ARVCF, TAF7, TEPSIN,
NDUFAF8, MDC1, SLC26A2, SPSB3, IER5L, PDE6D, COPS7B, COQ7, SPAG7, LIN37, TRAPPC11, RWDD4, DCUN1D4, PANK2, ATF7-NPFF, ATF7, ACTR2, UVRAG, WBP1, LMAN2, ORC2, DCTN4, FYN, RNF34, BCAS3,
C22orf39, TNRC6B, NBR1, HNRNPAB, TMEM45A, TRAFD1, ZNF443, DAZAP2, PRMT1, CHLSN, ZNF776, PPM1B, MYH9, MEX3C, BRPF3, NR3C2, RPL18A, LINC02210-CRHR1, RFWD3, SCAI, TYW1B, PLEKHH2, MTRFR, FBXO8, CEP44,
HAPSTR1, MCM7, AP4M1, ATP6AP1, RPL36AL, MGAT2, FOXN3, SPRYD3, ZNF143, HNRNPA1, CBX5, FHIT, PPFIBP1, SLC39A1, CREB3L4, SAP30L, TYW1, SBDS, GLRX5, MEA1, KLHDC3, RSBN1L, GBF1, ZNF195, TECR,
DNAJB1, ZNF253, BAZ1B, PLIN3, CTTNBP2NL, FAM222B, TOM1, SFXN3, PDZD7, RMI1, HNRNPK, ZNF211, MATCAP1, RBMX, STX7, ARAF, ANP32E, ZNF595, MED30, PNKD, AAMP, TRAF2, KCNAB2, MRPL28, SLC39A3,
SARNP, ORMDL2, ANKRD54, WBP1L, SRP19, TCP1, MRPL18, JPT1, ZMYM5, CIT, NEMP1, OTX1, HSPA5, PROSER3, HSPB6, MAML1, BCL2L1, RGS9BP, ANKRD27, RUVBL1, ABCB8, TRIM32, ASTN2, CHCHD2, RNF20,
RBM15, MAFA, TMEM161A, KANK3, MON1B, ZNF92, PRPF40A, PACSIN2, FAAP24, CEP89, ING3, SESN1, HS3ST3B1, PC, PHF14, LIX1L, ZNF493, NGDN, KMT5A, MTMR12, MRPL34, ABHD8, C19orf48P, PMS1, ORMDL1,
ACYP1, OPA3, GOLPH3L, CAND1, ZNF555, HEMK2, ISOC2, INTS3, RBM4, NUFIP2, SLC25A19, MPHOSPH8, PPM1K, ARL6IP6, INHBE, GLCCI1, PPP3CA, UPRT, SCAMP2, INPP5B, DDX49, COPE, GNAZ, ZNF440, IVNS1ABP,
EIF4EBP3, CHPF2, RRBP1, ANP32A, BBS12, RFX2, RAB8A, NRL, DCAF11, PLCL1, STARD3NL, ZNF14, CCNL2, PGD, CANX, EIF2B3, TRAF7, OTUB2, USF3, RHPN1, LUC7L2, SSBP2, PER2, CNOT3, ARL17B,
ARL17A, PXMP4, ACTR3C, GRK6, ZNF100, VPS35, LRP10, ETV5, COQ8B, GRPEL1, YIF1A, DUSP10, HYCC1, DAPK3, ZNF823, AP2A1, MYH10, DNAJC27, NXT1, SUGP2, ARMC6, DIAPH3, USP16, ZNF799, SMDT1,
LTN1, DNAJC14, ZBTB20, CDH15, TSPAN31, ZNF709, PPP2R5A, HEXIM2, PPP5C, ZNF101, SRGAP2, RUMY1, ANAPC15, OXSR1, RUVBL2, GYS1, ZNF626, ZDHHC5, S100A16, EPB41, OR4F3, OR4F29, OR4F16, ZNF44, MED7,
GPR158, ID2, HRAS, RTN4, SRGAP2C, RUMY2, AMER1, RUMY3, ZMYM2, FKBP5, CCNG1, DYNLRB1, DDX11, KAT7, MZF1, KBTBD3, AASDHPPT, NUBP1, RBP5, CLSTN3, SIN3A, TPCN1, DRC10, HNRNPLL, CHAF1A,
RAB40B, LMBR1L, PPP6R3, SETD5, OGDH, ZNF429, PBX1, CCDC91, LAPTM4A, MCM3, NSMCE1, LETM2, FMNL3, ZCCHC14, RSPH4A, ZNF718, PNN, PSKH1, ZNF138, ZNF724, PDIA6, ZNF670, HDAC4, RNF6, STARD7,
SWSAP1, ZNF510, NCK1, ZNF436, SRGAP2B, KDM6A, RUMY4, CAMTA1, CYB5A, LENG9, HGH1, SLC41A1, ZNF66, PRDM7, RRAGC, DCAF4, ZBTB25, ZBTB1, AZIN1, NKX3-2, STK11, E4F1, CDK5R2, WFS1, PRKACA,
MLLT1, FICD, ORAI3, TMEM9, ZNF700, MIEF2, TRIM35, PTK2B, ZBTB3, ZNF430, SLC25A28, MBIP, ING1, DYRK1A, WBP11, C12orf60, MCU, HSPA1B, DPP3, SELENOI, ADGRF3, DNAL4, HNRNPA0, RNF13, GTF2A2,
PRKD2, NPAS4, KDM4A, RPS6KA5, DGLUCY, CEP152, PRDM11, ZNF726, ZSCAN20, PAX9, GLCE, YPEL2, ADRM1, RBX1, INIP, AIP, ZNF417, DDX39A, ZDHHC24, ACTN3, STAT3, PRADC1, CCT7, ZNF441, EIF1,
NAXD, ICE1, HINFP, ZNF714, TRIM45, BUB3, FRMD5, WHAMM, ROGDI, KCTD7, ZNF563, PGK1, ZDHHC9, RABEP2, ARRDC3, ZNF17, ATP7B, ALG11, PAF1, OTUD5, HIP1, SPPL3, RAB39A, ELF2, EIF5,
DTX4, CYP3A5, NUP62, IL4I1, ATF5, JPT2, HOXB9, OXR1, KCNH2, GDI2, ERV3-1-ZNF117, ERV3-1, SPRY1, INCENP, KLF5, DROSHA, C5orf22, LAMTOR4, NFIA, BNIP3L, PAFAH1B2, ZBED5, SORT1, GET3, ZNF552,
CHD2, ZBTB7B, PCLAF, IFT27, ZNF91, ZDHHC13, ZNF442, ASF1B, AKAP8, SLFN5, ZNRF2, ZNF627, PPP1R7, PASK, ACTR1B, TEN1, HESX1, APPL1, ACOX1, DLGAP5, USP20, C9orf78, MTRNR2L2, NONO, KHDC4,
ATP6V0E2, FAM76B, CEP57, KLHL25, SLC15A4, OR4F21, TXNDC16, GPR137C, ME2, P2RX6, DMWD, ZNF613, C3orf18, FKBP8, EPS8L1, CCDC8, FAM161A, ZNF77, PHF20, MROH1, CFAP20, MEIS2, TMTC4, PPP2R5E, RAPGEF2,
RABGGTA, MAST4, INTS4, HTT, MTHFD1, IBA57, HSPA2, CTPS1, SH2D3C, ATP6AP2, CHCHD3, NMT1, DCAKD, BBS10, NOVA1, RTTN, TSEN54, CASKIN2, ZNF107, PLSCR2, TNIP1, PLCG1, CNTRL, PRR13, ONECUT2,
SUOX, CD63, HDAC11, EEA1, DNAI3, LENG1, ACTN1, CNNM2, TMX2, MED19, HERC3, PRAME, DPY19L3, PMF1-BGLAP, PMF1, OSBPL3, EFCAB11, ZNF367, IL11RA, GUK1, TBX18, ZNF93, RBL2, BAIAP2, NXPE3,
YARS1, S100PBP, TMCC2, SUFU, ZFYVE21, XRCC3, WDR81, KIAA0513, COPZ1, ZNF69, COX6B1, HYKK, EIF4A2, PER3, ASPM, TGIF1, MXD4, ATP5F1E, RFT1, POLRMT, PNPLA8, NFYC, MARCHF3, CHD1, TLE2,
SMOC1, CECR2, SELENOO, CBX8, TLE1, DRC12, AKAP13, ZBTB18, ZBTB8B, ZNF587, MTRNR2L8, CEBPG, RHOB, SKA2, PRR11, ELAC2, RALGPS1, MEF2D, MEIS1, RNF139, MTFR1, TSPAN15, ITGB1BP1, CPSF3, PPP1R15A,
CNOT6L, CDKN1B, GOLIM4, TESK2, PIH1D1, WDR89, MIIP, ESR2, SMARCA2, SEPTIN9, ARHGAP19, HDAC6, PAIP2B, ETV1, AP5Z1, VIPR1, STARD5, CLCN3, ABT1, NRXN2, SLC35B1, COX8A, CDC25A, IWS1, HMGCS1,
FAM111B, MAP2K3, TTLL5, ERG28, CCDC102A, PPFIBP2, C9orf85, ABHD17B, TLE4, TSPAN4, POLR2L, SLC27A1, COPS3, TMEM170A, ZNF680, GBP1, CD36, ASPH, LCORL, SP5, VAMP1, FAM76A, ZNF788P, TBC1D10A, UBFD1,
EARS2, PATL1, XKR7, FOXO3, TSHZ1, ERCC1, SIRT4, MAN1A1, FKBP3, PSMB10, GPR137, BAD, BMP10, MYLK3, OS9, KANSL2, HES1, BAHCC1, STON2, MED25, FMN1, ANO10, MECP2, H2AJ, SUN2,
CBLB, ZFP36L1, TMEM126B, DLG2, FAM117A, GBA1, SHPK, CTNS, MPRIP, LCMT1, TNRC18, NACA, TGFBR2, UBE2S, OSBPL9, VBP1, EDA, GALNT18, HAUS7, EPHB3, NISCH, SSR4, IDH3G, CYP2R1, MIGA2,
CDK16, PFN4, FAM228B, IGF2BP3, NDUFA12, MAPK9, ENTPD7, LOC114841035, FKBP2, GNA11, TRIM9, DUSP12, TDP1, STIL, PRPF8, PCDH10, HMGN3, IER3, MEGF9, RTRAF, HPCAL4, CNKSR3, SUN1, HSPBP1, USP40,
MOB1B, ERICH1, POLD2, CMIP, ZNF257, HTR5A, MAPK8IP3, RHBDD1, MSL3, SSBP3, VEPH1, CHPT1, ROPN1L, FOXK2, COPS7A, PAK1IP1, C6orf52, PADI2, FAM174C, C3orf86P, EPS15, TMEM91, B9D2, SAMTOR, LSM4,
PLS3, CERS6, WASF3, ZNF280A, PPP2R1A, ZBTB7A, SLC46A3, WDR45, RBSN, JMJD1C, CCDC86, EMC9, NDUFAB1, TBC1D12, DHCR7, OTUD3, GID4, ATPAF2, PCYOX1L, NRG4, DUSP13B, CD320, GNA12, MBNL2, ADARB1,
COPG2, TPRG1L, ZNF878, SPTBN4, IL6ST, BLVRB, SDC2, GBP3, RFX3, ZNF491, RGPD2, RGPD1, CHST2, MEIG1, NNMT, OTULINL, AP3M2, TCF7L2, ZNF503, USP6NL, STAMBP, RPS6KB2, UPF2, RSRC1, GFPT1,
PARP2, SELENOW, KREMEN1, COL4A6, ZNF254, ZNF681, C10orf143, NEK7, ZNF486, BAG6, ADAD2, ACSS3, IVD, PLAG1, CHCHD7, VPS52, RPS18, ZNF875, MAP3K9, HEY1, SLC4A7, APOE, ZMYM3, CARD8, SNX32
